Organism: Mus musculus
Source: TFLink, small- and large-scale evidence (part 1 of 2)

Targets (6531):
1110004F10Rik, 1500011B03Rik, 1700001O22Rik, 1700010I14Rik, 1700056E22Rik, 1700064H15Rik, 1700069L16Rik, 1810010H24Rik, 1810024B03Rik, 1810062G17Rik, 2010109A12Rik, 2010315B03Rik, 2210016L21Rik, 2310022A10Rik, 2310033P09Rik, 2310057M21Rik, 2310061I04Rik, 2610008E11Rik, 2610021A01Rik, 2810408A11Rik, 3110070M22Rik, 4930404H24Rik, 4930438A08Rik, 4930503L19Rik, 4930519P11Rik,
4930523C07Rik, 4930544L04Rik, 4930558K02Rik, 4933406P04Rik, 4933408J17Rik, 4933424G06Rik, 6430548M08Rik, 6430550D23Rik, 6820408C15Rik, 9430015G10Rik, A130057D12Rik, A430033K04Rik, A530084C06Rik, A630001G21Rik, A730061H03Rik, A830005F24Rik, AA474408, Aaas, Aacs, Aagab, Aar2, Aars1, Aars2, Aarsd1, Aasdh,
Aasdhppt, Aatf, Aatk, AB124611, Abca13, Abca17, Abca2, Abca3, Abcb10, Abcb6, Abcc10, Abcc3, Abcc5, Abcd3, Abce1, Abcf1, Abcf3, Abhd10, Abhd11, Abhd12, Abhd13, Abhd14a, Abhd14b, Abhd16a, Abhd17a,
Abhd17c, Abhd18, Abhd2, Abhd3, Abhd4, Abhd5, Abhd8, Abi1, Abitram, Abl1, Ablim1, Ablim2, Abraxas1, Abt1, Abtb2, Acaa1a, Acaa2, Acaca, Acad10, Acad12, Acad8, Acad9, Acads, Acadsb, Acadvl,
Acat1, Acbd3, Acbd4, Acbd5, Acbd6, Accs, Acer2, Acer3, Acin1, Acot1, Acot13, Acot7, Acot8, Acot9, Acox1, Acp1, Acp2, Acsf3, Acsl3, Actb, Actg1, Actl6a, Actl6b, Actn3, Actn4,
Actr10, Actr1b, Actr3, Actr3b, Actr6, Acvr2a, Acyp1, Adam17, Adamts6, Adamts8, Adamtsl2, Adamtsl5, Adar, Adarb1, Adat1, Adat3, Adck1, Adck2, Adck5, Adcy10, Adcy7, Adcy9, Add1, Adgre5, Adgrl4,
Adh5, Adipor2, Adnp, Ado, Adpgk, Adprh, Adprm, Adprs, Adra1a, Adrb2, Adrm1, Adss1, Adss2, Aebp2, Afap1, Afdn, Aff1, Afg1l, Afg3l1, Agbl3, Agbl5, Agfg1, Agfg2, Aggf1, Agk,
Agl, Ago1, Ago3, Agps, Agrn, Agtpbp1, Agtrap, Ahcyl1, Ahi1, Ahsa2, AI987944, Aida, Aifm1, Aig1, Aim2, Aimp1, Aimp2, Aip, Airim, Ak8, Ak9, Akain1, Akap1, Akap10, Akap13,
Akap7, Akap8, Akip1, Akirin1, Akirin2, Akr1a1, Akr1b10, Akr7a5, Akt1s1, Akt2, Aktip, Alas1, Alcam, Aldh1l2, Aldh3a2, Aldh6a1, Aldh7a1, Aldh9a1, Aldoc, Alg1, Alg10, Alg11, Alg14, Alg3, Alg5,
Alg8, Alg9, Alkbh1, Alkbh2, Alkbh3, Alkbh5, Alkbh7, Alms1, Alox5ap, Als2, Alx1, Alyref, Amd1, Amdhd2, Amer3, Amfr, Amigo1, Ammecr1, Ammecr1l, Amn1, Ampd3, Amz2, Anapc1, Anapc10, Anapc11,
Anapc13, Anapc15, Anapc16, Anapc2, Anapc4, Anapc5, Angel1, Angel2, Angpt1, Angptl8, Ank1, Ankle1, Ankle2, Ankra2, Ankrd10, Ankrd13a, Ankrd13c, Ankrd13d, Ankrd16, Ankrd17, Ankrd22, Ankrd24, Ankrd26, Ankrd37, Ankrd40,
Ankrd46, Ankrd50, Ankrd52, Anks1, Anln, Ano6, Anp32a, Anp32b, Anp32e, Anxa11, Anxa2r2, Anxa5, Anxa6, Ap1ar, Ap1g1, Ap1m1, Ap1s1, Ap1s3, Ap2a2, Ap2b1, Ap2m1, Ap3b1, Ap3d1, Ap3m2, Ap3s1,
Ap3s2, Ap4b1, Ap4e1, Ap4m1, Ap5m1, Ap5s1, Apaf1, Apbb1, Apbb1ip, Apbb2, Apbb3, Apc, Apc2, Apex1, Apex2, Aph1a, Api5, Aplp2, Apmap, Apoo, Appbp2, Appl2, Aprt, Aptx, Aqp9,
Aqr, Araf, Arap1, Arb2a, Arcn1, Arel1, Arf1, Arf2, Arf4, Arf5, Arfgap3, Arfgef1, Arfgef2, Arfgef3, Arfip1, Arhgap10, Arhgap11a, Arhgap15, Arhgap18, Arhgap24, Arhgap26, Arhgap29, Arhgap30, Arhgap31, Arhgap39,
Arhgap4, Arhgap9, Arhgdia, Arhgef1, Arhgef17, Arhgef39, Arhgef40, Arhgef5, Arhgef7, Arid1a, Arid4b, Arid5a, Arih1, Arih2, Ark2n, Arl1, Arl11, Arl13b, Arl14ep, Arl15, Arl16, Arl2bp, Arl3, Arl5b, Arl6,
Arl6ip1, Arl6ip4, Arl6ip6, Arl8a, Arl8b, Armc2, Armc6, Armc7, Armc8, Armc9, Armh1, Arnt, Arpc1a, Arpc1b, Arpc2, Arpc3, Arpc4, Arpc5, Arpc5l, Arpp19, Arpp21, Arrb2, Arrdc3, Arrdc4, Arsa,
Arsg, Arv1, Asah1, Asb15, Asb3, Asb4, Asb6, Asb8, Ascc1, Ascc2, Ascc3, Ascl4, Asf1b, Ash1l, Asl, Asns, Asnsd1, Aspa, Asph, Asphd1, Aspscr1, Asrgl1, Aste1, Asxl2, Atad1,
Atad2b, Atad3a, Atad5, Atcay, Ate1, Atf1, Atf5, Atf6, Atf6b, Atf7, Atf7ip, Atg10, Atg101, Atg12, Atg14, Atg16l1, Atg16l2, Atg4a, Atg4b, Atg4c, Atg4d, Atg5, Atg7, Atic, Atl2,
Atl3, Atm, Atn1, Atosb, Atox1, Atp13a1, Atp13a2, Atp1a3, Atp23, Atp2c1, Atp4a, Atp5f1a, Atp5f1b, Atp5f1c, Atp5f1d, Atp5if1, Atp5mc1, Atp5mc2, Atp5mc3, Atp5me, Atp5mg, Atp5mj, Atp5mk, Atp5pb, Atp5pd,
Atp5pf, Atp5po, Atp6ap1, Atp6v0a1, Atp6v0a2, Atp6v0b, Atp6v0d1, Atp6v0e, Atp6v0e2, Atp6v1a, Atp6v1b2, Atp6v1c1, Atp6v1d, Atp6v1f, Atp6v1g2, Atp6v1h, Atp7a, Atp7b, Atp8b4, Atp9b, Atpaf1, Atpsckmt, Atrip, Atrn, Atrx,
Atxn10, Atxn1l, Atxn2l, Atxn3, Atxn7l1, Atxn7l3b, AU041133, Auh, Aup1, Aurka, Aurkaip1, Auts2, AY074887, Azi2, B2m, B3galnt2, B3galt6, B4galt5, B4galt7, B9d1, B9d2, Babam1, Babam2, Bacc1, Bach1,
Bach2, Bad, Bag2, Bag4, Bag6, Bahcc1, Baiap3, Bambi, Bank1, Banp, Bard1, Barhl1, Barx2, Bax, Baz1a, Baz1b, Baz2b, Bbof1, Bbs1, Bbs10, Bbs12, Bbs5, Bbs9, Bbx, Bcap29,
Bcar3, Bcas1, Bcas2, Bcas3, Bccip, Bckdha, Bckdhb, Bckdk, Bcl10, Bcl2, Bcl2l1, Bcl2l13, Bcl7a, Bcl7b, Bcl9, Bclaf3, Bcr, Bcs1l, Bdnf, Bdp1, Becn1, Bet1, Bet1l, Bhlhe41, Bicd1,
Bicdl1, Bin2, Birc2, Birc5, Birc6, Blcap, Blm, Blmh, Bloc1s1, Bloc1s2, Bloc1s4, Bloc1s5, Bloc1s6, Bltp1, Bltp3a, Blvra, Blzf1, Bmal2, Bmerb1, Bmf, Bmp8a, Bms1, Bnc1, Bnc2, Bnip1,
Bnip3, Bnip3l, Bod1, Bod1l, Bola2, Bola3, Boll, Bop1, Borcs5, Borcs7, Borcs8, Bpnt1, Bpnt2, Bptf, Braf, Brap, Brat1, Brca2, Brd10, Brd2, Brd4, Brd7, Brf1, Brf2, Bri3bp,
Brix1, Brk1, Brme1, Brms1, Brox, Brwd1, Bscl2, Bsg, Bst2, Btbd1, Btbd10, Btbd19, Btbd6, Btbd8, Btg1, Btg3, Btnl9, Btrc, Bub1, Bub1b, Bud13, Bud31, Bysl, C1d, C1galt1,
C1ql1, C1ql4, C2cd3, C3, C5ar2, C730034F03Rik, Ca12, Ca14, Ca7, Ca9, Caap1, Cab39, Cab39l, Cabin1, Cabp7, Cacnb3, Cacng2, Cacng3, Cactin, Cacul1, Cacybp, Cad, Cage1, Calb1, Calcoco1,
Calcr, Calcrl, Calhm2, Calm1, Calm2, Calm3, Calr, Calu, Camk2d, Camkk1, Camkk2, Camkmt, Caml, Camp, Camsap1, Camsap2, Camsap3, Camta2, Cant1, Capn10, Capn15, Capn2, Capn5, Capn7, Capns1,
Caprin2, Capza1, Capza2, Card19, Card9, Carf, Carhsp1, Carm1, Carmil1, Carnmt1, Cars1, Cartpt, Casc3, Cask, Caskin2, Casp2, Casp3, Casp6, Casp7, Casp8, Casp8ap2, Cass4, Castor1, Castor2, Cat,
Catsper2, Catsperd, Cbarp, Cbfa2t2, Cbfa2t3, Cbfb, Cbl, Cblc, Cbln2, Cbr1, Cbr4, Cbx2, Cbx5, Cbx6, Cbx7, Cby1, Cc2d1a, Cc2d1b, Ccar1, Ccar2, Ccdc107, Ccdc12, Ccdc122, Ccdc124, Ccdc126,
Ccdc127, Ccdc134, Ccdc137, Ccdc138, Ccdc148, Ccdc15, Ccdc157, Ccdc159, Ccdc167, Ccdc17, Ccdc171, Ccdc174, Ccdc177, Ccdc180, Ccdc181, Ccdc184, Ccdc191, Ccdc22, Ccdc25, Ccdc28a, Ccdc28b, Ccdc40, Ccdc43, Ccdc47, Ccdc51,
Ccdc57, Ccdc59, Ccdc61, Ccdc62, Ccdc63, Ccdc66, Ccdc73, Ccdc74a, Ccdc78, Ccdc82, Ccdc86, Ccdc87, Ccdc88a, Ccdc9, Ccdc91, Ccdc92, Ccdc92b, Ccdc93, Ccdc97, Ccdc9b, Cchcr1, Ccl25, Ccl7, Ccl9, Ccm2,
Ccna2, Ccnb1, Ccnb2, Ccnc, Ccnd3, Ccndbp1, Ccne1, Ccni, Ccnjl, Ccnk, Ccnl1, Ccno, Ccnt1, Ccny, Ccp110, Ccpg1, Ccr1, Ccr9, Ccs, Ccser2, Cct3, Cct5, Cct6b, Cct7, Ccz1,
Cd164, Cd1d1, Cd200r1, Cd200r4, Cd209d, Cd244a, Cd274, Cd2ap, Cd2bp2, Cd300c2, Cd300lf, Cd320, Cd47, Cd53, Cd55, Cd82, Cd86, Cd99l2, Cdadc1, Cdan1, Cdc123, Cdc14b, Cdc16, Cdc25a, Cdc26,
Cdc27, Cdc34, Cdc37, Cdc37l1, Cdc42, Cdc42bpa, Cdc42bpg, Cdc42se1, Cdc42se2, Cdc50a, Cdc5l, Cdc6, Cdc7, Cdc73, Cdca5, Cdca7, Cdca7l, Cdca8, Cdh18, Cdh23, Cdip1, Cdipt, Cdiptos, Cdk1, Cdk10,
Cdk11b, Cdk12, Cdk14, Cdk16, Cdk17, Cdk4, Cdk5rap1, Cdk5rap2, Cdk5rap3, Cdk7, Cdk8, Cdk9, Cdkl2, Cdkl3, Cdkl4, Cdkl5, Cdkn2a, Cdnf, Cdpf1, Cdt1, Cdv3, Cdx1, Cdx2, Cebpa, Cebpz,
Cebpzos, Celf2, Celf5, Celf6, Celsr2, Cenatac, Cenpe, Cenpf, Cenph, Cenpi, Cenpk, Cenpl, Cenpm, Cenpn, Cenpo, Cenpp, Cenpq, Cenps, Cenpt, Cenpu, Cenpv, Cenpw, Cenpx, Cep104, Cep131,
Cep135, Cep152, Cep162, Cep170, Cep19, Cep20, Cep250, Cep295, Cep41, Cep57l1, Cep63, Cep68, Cep72, Cep78, Cep85, Cep85l, Cep95, Cep97, Cercam, Cers5, Cetn2, Cetn3, Cetn4, Cfap119, Cfap184,
Cfap20, Cfap210, Cfap298, Cfap410, Cfap52, Cfap54, Cfap57, Cfap61, Cfap69, Cfap97, Cfdp1, Cflar, Cfp, Cgrrf1, Chac1, Chadl, Chaf1a, Chaf1b, Champ1, Chchd1, Chchd2, Chchd2l2, Chchd3, Chchd4, Chd1l,
Chd2, Chd3, Chd4, Chd6, Chd8, Chd9, Chek1, Chek2, Cherp, Chi3l1, Chic2, Chid1, Chka, Chkb, Chmp2a, Chmp2b, Chmp3, Chmp6, Chmp7, Chn1, Chordc1, Chpf, Chpf2, Chpt1, Chrac1,
Chst15, Chsy1, Chtf18, Chtf8, Chtop, Chuk, Churc1, Ciao1, Ciao3, Ciart, Cib1, Cic, Cilk1, Cimap3, Cinp, Cipc, Cirbp, Cisd1, Cisd3, Cish, Cit, Cited2, Ciz1, Ckap2, Cklf,
Cks1b, Clasrp, Clcc1, Clcn2, Clcn7, Cldn12, Cldn15, Cldn34c1, Clec2d, Clec4a2, Clec4a3, Clec4e, Clec4g, Clgn, Clhc1, Clic1, Clk2, Cln5, Clock, Clp1, Clpb, Clpp, Clptm1, Clptm1l, Clpx,
Clspn, Clta, Cltb, Cltc, Clybl, Cmc1, Cmc2, Cmklr1, Cmss1, Cmtm6, Cmtr1, Cmtr2, Cnbd2, Cndp2, Cnga3, Cnih1, Cnih4, Cnnm2, Cnot1, Cnot10, Cnot11, Cnot12, Cnot6, Cnot8, Cnot9,
Cnp, Cnppd1, Cnpy4, Cnst, Cntln, Cntnap5b, Cntrl, Cntrob, Coa4, Coa5, Coa7, Coasy, Cog2, Cog3, Cog5, Cog6, Cog7, Coil, Col15a1, Col1a1, Commd1, Commd10, Commd1b, Commd2, Commd4,
Commd5, Commd6, Commd7, Commd8, Commd9, Comt, Comtd1, Cop1, Copa, Copb2, Cope, Copg1, Copg2, Cops2, Cops3, Cops6, Cops7a, Cops7b, Cops8, Cops9, Copz1, Coq2, Coq4, Coq5, Coq6,
Coq7, Coq8a, Coq8b, Coro1a, Coro2a, Coro7, Cotl1, Cox10, Cox11, Cox14, Cox15, Cox16, Cox17, Cox18, Cox4i1, Cox5b, Cox5b-ps, Cox6a1, Cox7a1, Cox7a2, Cox7c, Cox8a, Coxfa4, Coxfa4l3, Cpap,
Cpeb3, Cplx3, Cpne1, Cpne3, Cpox, Cpsf1, Cpsf3, Cpsf4, Cpt1a, Cpt2, Cracd, Cradd, Cramp1, Crbn, Crcp, Creb3, Creb3l2, Creb5, Crebl2, Crhr1, Cript, Crk, Crkl, Crlf2, Crnkl1,
Crocc, Crtc1, Crtc2, Cry2, Cryz, Csf3r, Csgalnact2, Csk, Csmd3, Csn1s1, Csnk1a1, Csnk1g2, Csnk1g3, Csnk2a1, Csnk2a2, Csnk2b, Cspp1, Csrnp2, Csrp1, Csrp2, Cstb, Cstdc6, Cstf2t, Cstf3, Ctbp1,
Ctbs, Ctc1, Ctdsp1, Cth, Ctnna3, Ctnnb1, Ctnnbip1, Ctnnbl1, Ctnnd1, Ctns, Ctps1, Ctsa, Ctsc, Ctsd, Ctse, Ctso, Cttnbp2, Ctu1, Ctu2, Ctxn2, Cuedc1, Cul2, Cul5, Cul9, Cutc,
Cux1, Cwc22, Cwc25, Cwc27, Cxcr4, Cxxc1, Cxxc4, Cxxc5, Cyb561d1, Cyb561d2, Cyb5a, Cyb5r1, Cyb5r4, Cybc1, Cycs, Cyfip1, Cyfip2, Cyhr1, Cyp20a1, Cyp26a1, Cyp2ab1, Cyp2c68, Cyp39a1, Cyp4f13, Cyp51,
Cyren, Cyrib, Cyth1, Cyth4, Cytip, D16Ertd472e, D17H6S53E, D2hgdh, D3Ertd751e, D5Ertd579e, D8Ertd738e, D930048N14Rik, Daam1, Dad1, Dag1, Dagla, Daglb, Dap, Dap3, Dapk3, Dapp1, Dars2, Dazap1, Dbi, Dbil5,
Dbnl, Dbp, Dbr1, Dcaf1, Dcaf10, Dcaf11, Dcaf12, Dcaf17, Dcaf5, Dcaf8, Dcakd, Dcbld2, Dclre1a, Dclre1b, Dclre1c, Dcp1a, Dcp2, Dcph1, Dcps, Dctn1, Dctn2, Dctn3, Dctn4, Dctn5, Dctn6,
Dctpp1, Dcun1d3, Ddb1, Ddb2, Ddhd2, Ddi2, Ddias, Ddit3, Ddit4, Ddost, Ddrgk1, Ddx1, Ddx11, Ddx18, Ddx19a, Ddx19b, Ddx21, Ddx23, Ddx24, Ddx25, Ddx27, Ddx39a, Ddx39b, Ddx41, Ddx42,
Ddx43, Ddx46, Ddx47, Ddx49, Ddx51, Ddx52, Ddx55, Ddx56, Ddx59, Ddx6, Deaf1, Decr2, Dedd, Dedd2, Def6, Def8, Degs1, Dele1, Dennd10, Dennd1b, Dennd1c, Dennd4a, Dennd4b, Dennd5a, Dennd6a,
Dennd6b, Denr, Depdc1a, Depdc1b, Dera, Derpc, Desi2, Det1, Dffa, Dffb, Dgat1, Dgat2, Dgcr8, Dgke, Dgkg, Dgkz, Dguok, Dhcr7, Dhdds, Dhdh, Dhrs11, Dhrs13, Dhrs4, Dhrs7, Dhrs7b,
Dhrs9, Dhtkd1, Dhx16, Dhx30, Dhx33, Dhx34, Dhx36, Dhx37, Dhx38, Dhx8, Dhx9, Diablo, Diaph1, Dido1, Dimt1, Dip2a, Dip2c, Dipk1b, Dipk2a, Dis3l2, Disp1, Disp2, Dixdc1, Dld, Dlgap4,
Dlgap5, Dll3, Dlst, Dlx1, Dlx2, Dlx4, Dmac2, Dmac2l, Dmap1, Dmrt2, Dmwd, Dmxl2, Dna2, Dnaaf1, Dnaaf10, Dnaaf19, Dnaaf5, Dnah11, Dnah17, Dnai1, Dnai7, Dnaja1, Dnaja2, Dnaja3, Dnajb1,
Dnajb12, Dnajb4, Dnajb5, Dnajb9, Dnajc1, Dnajc10, Dnajc11, Dnajc13, Dnajc15, Dnajc16, Dnajc17, Dnajc19, Dnajc2, Dnajc24, Dnajc25, Dnajc27, Dnajc28, Dnajc3, Dnajc4, Dnajc5, Dnajc7, Dnali1, Dnase2a, Dner, Dnm3,
Dnmt1, Dnmt3a, Dnmt3b, Dnmt3l, Dnph1, Dnttip1, Dnttip2, Dock10, Dock3, Dock4, Dock7, Dock8, Dohh, Dolk, Dop1a, Dot1l, Dpagt1, Dpep2, Dpf2, Dph1, Dph2, Dph3, Dph7, Dpm1, Dpm2,
Dpp3, Dpp7, Dpp8, Dpy19l1, Dpy19l4, Dpysl2, Drc3, Drc8, Drg1, Drg2, Drosha, Dscc1, Dsn1, Dtd1, Dtd2, Dtl, Dtnb, Dtwd1, Dtx2, Dtx3l, Dtx4, Dtymk, Dus1l, Dus2, Dus4l,
Dusp1, Dusp10, Dusp11, Dusp12, Dusp19, Dusp2, Dusp22, Dusp23, Dusp28, Dusp5, Dusp6, Dusp7, Dut, Dxo, Dym, Dync1i2, Dync1li1, Dync2li1, Dynll1, Dynll2, Dynlrb1, Dynlt1, Dynlt2b, Dynlt4, Dyrk1a,
Dyrk1b, Dyrk3, Dzank1, E030030I06Rik, E130116L18Rik, E2f4, E2f5, E2f6, E4f1, Eaf1, Eaf2, Eapp, Ebag9, Ebf1, Ebf2, Ebna1bp2, Ebpl, Ecd, Ece2, Echdc1, Eci1, Eci2, Ect2, Ect2l, Edc4,
Edem2, Edf1, Eed, Eef1a1, Eef1akmt1, Eef1akmt2, Eef1akmt4, Eef1b2, Eef1d, Eef1e1, Eef1g, Eef2, Eef2k, Eef2kmt, Eefsec, Eeig2, Eepd1, Efcab11, Efcab14, Efcab7, Efcc1, Efl1, Efna1, Efnb1, Efnb2,
Eftud2, Egf, Egln1, Egln3, Egr1, Egr3, Ehmt1, Eid1, Eid2, Eid2b, Eif1, Eif1ax, Eif1b, Eif2ak1, Eif2ak2, Eif2ak3, Eif2ak4, Eif2b1, Eif2b2, Eif2b3, Eif2b4, Eif2b5, Eif2d, Eif2s1, Eif2s2,
Eif3a, Eif3c, Eif3d, Eif3e, Eif3f, Eif3g, Eif3i, Eif3j1, Eif3k, Eif3l, Eif3m, Eif4a1, Eif4a2, Eif4a3, Eif4e, Eif4e2, Eif4enif1, Eif4g1, Eif4g2, Eif5, Eif5a, Eif5a2, Eif5b, Eipr1, Elavl1,
Elavl2, Elavl3, Elavl4, Elf1, Elf2, Elf3, Elf4, Elf5, Ell2, Elmo2, Elmod2, Eloa, Elof1, Elovl2, Elovl5, Elovl7, Elp1, Elp2, Elp6, Emb, Emc10, Emc3, Emc4, Emc6, Emc7,
Emc8, Eme1, Emg1, Emilin2, Eml4, Eml6, Emsy, En1, Enam, Enc1, Endov, Engase, Enkd1, Enkur, Enoph1, Enpp1, Enpp4, Enthd1, Entpd1, Entpd5, Entpd6, Entpd7, Eogt, Ep300, Epb41l4b,
Epc1, Epg5, Epm2aip1, Epn1, Epo, Eps15, Eps15l1, Eral1, Ercc1, Ercc2, Ercc3, Ercc4, Ercc5, Ercc6, Ercc6l, Ercc6l2, Erg, Ergic2, Ergic3, Erh, Eri1, Eri2, Erich1, Erich5, Erlec1,
Erlin1, Erlin2, Ermp1, Ero1a, Erp29, Erp44, Errfi1, Esco1, Esd, Esf1, Espl1, Esrra, Esyt1, Esyt2, Etaa1, Etf1, Etfb, Etfdh, Etfrf1, Etnk1, Ets1, Etv3, Etv4, Etv6, Evc2,
Evi2b, Evi5, Evi5l, Evx1, Evx2, Exd2, Exo5, Exoc2, Exoc3, Exoc4, Exoc5, Exoc6b, Exoc7, Exoc8, Exog, Exosc1, Exosc10, Exosc2, Exosc3, Exosc4, Exosc5, Exosc7, Exosc8, Ext2, Extl2,
Eya2, Eya3, Ezh1, Ezh2, Ezr, F10, F2r, F2rl3, Faah, Fabp5, Fadd, Fads1, Fads2, Faf1, Faf2, Fahd1, Fahd2a, Fam107b, Fam110a, Fam111a, Fam114a2, Fam120b, Fam133b, Fam149b, Fam151b,
Fam161a, Fam161b, Fam168a, Fam168b, Fam169a, Fam169b, Fam171a2, Fam171b, Fam174c, Fam187b, Fam193a, Fam204a, Fam20c, Fam216a, Fam219a, Fam219b, Fam220a, Fam221a, Fam221b, Fam222b, Fam227a, Fam227b, Fam229b, Fam234a, Fam234b,
Fam32a, Fam3a, Fam3c, Fam43a, Fam50a, Fam53a, Fam53b, Fam53c, Fam90a1b, Fam91a1, Fam98a, Fan1, Fancc, Fancd2, Fancf, Fanci, Fancl, Farp2, Farsa, Farsb, Fastk, Fastkd2, Fastkd3, Fastkd5, Fau,
Fbf1, Fbh1, Fbll1, Fbln1, Fbp2, Fbxl12, Fbxl17, Fbxl18, Fbxl19, Fbxl3, Fbxl8, Fbxl9, Fbxo10, Fbxo11, Fbxo22, Fbxo25, Fbxo30, Fbxo31, Fbxo36, Fbxo42, Fbxo46, Fbxo47, Fbxo5, Fbxo6, Fbxo9,
Fbxw11, Fbxw17, Fbxw2, Fbxw7, Fbxw8, Fbxw9, Fcf1, Fcgr1, Fcho2, Fchsd1, Fchsd2, Fcsk, Fdft1, Fdps, Fdx2, Fdxacb1, Fdxr, Fech, Ferry3, Fez2, Ffar2, Ffar4, Fgd3, Fgd4, Fgf10,
Fgf9, Fgfr1op2, Fggy, Fgr, Fh1, Fhip1b, Fibp, Fig4, Fignl1, Fip1l1, Fis1, Fitm2, Fkbp14, Fkbp1a, Fkbp3, Fkbp4, Fkbp7, Fkbp8, Fkbpl, Flad1, Flcn, Flii, Flnb, Flot1, Flrt3,
Flt1, Flt3, Flt3l, Flt4, Flywch1, Fmnl2, Fmnl3, Fn3k, Fnbp1, Fnbp4, Fndc3a, Fnip2, Fntb, Focad, Fosb, Fosl1, Fosl2, Foxa1, Foxa3, Foxc1, Foxc2, Foxd2, Foxd4, Foxi3, Foxj3,
Foxk1, Foxk2, Foxm1, Foxn3, Foxp1, Foxp4, Foxred1, Foxred2, Fpgt, Fpr2, Fpr3, Fra10ac1, Frat1, Frat2, Frg1, Frg2f1, Frmd4a, Frs2, Frs3, Fsd1l, Fsip2l, Fstl5, Fth1, Fto, Ftsj3,
Fubp1, Fubp3, Fuca2, Fuom, Furin, Fut7, Fut8, Fv1, Fxr2, Fxyd5, Fyco1, Fyttd1, Fzd3, G2e3, G3bp2, G6pc3, Gab3, Gabarap, Gabarapl2, Gabpa, Gabpb1, Gabra2, Gad1, Gadd45a, Gadd45b,
Gadd45g, Gak, Galk2, Galns, Galnt1, Galnt10, Galnt17, Galnt2, Galnt3, Galnt9, Galr3, Gan, Ganab, Gapvd1, Gar1, Garem1, Garin5a, Gars1, Gart, Gas2, Gas7, Gata4, Gata6, Gatad2a, Gatc,
Gatd1, Gatd3a, Gatm, Gba1, Gbe1, Gbf1, Gbp4, Gbp5, Gbp9, Gca, Gcat, Gcc1, Gcc2, Gcdh, Gcfc2, Gclm, Gcn1, Gcnt1, Gda, Gdap2, Gde1, Gdf9, Gdi1, Gdi2, Gdpd1,
Gdpgp1, Gemin2, Gemin4, Gemin5, Gemin6, Gemin7, Gemin8, Gen1, Get1, Get4, Gfi1b, Gfm1, Gfm2, Gfod1, Gfod2, Gfpt1, Gfus, Gga3, Ggact, Ggct, Ggcx, Ggnbp1, Ggnbp2, Ggps1, Ggta1,
Gid8, Gin1, Ginm1, Gins1, Gins3, Gins4, Gipc1, Gipc2, Git2, Gk5, Glb1l, Glce, Gle1, Gli1, Glipr1, Glipr2, Glo1, Glod4, Glra1, Glrb, Glrx, Glrx2, Glrx3, Gls, Gls2,
Glt28d2, Gltp, Glud1, Glyr1, Gm10190, Gm10382, Gm10644, Gm10699, Gm10715, Gm10717, Gm10719, Gm10720, Gm10722, Gm10778, Gm10961, Gm11168, Gm12258, Gm14548, Gm16253, Gm20390, Gm20403, Gm20422, Gm20431, Gm20458, Gm20503,
Gm20517, Gm20695, Gm20715, Gm21738, Gm21981, Gm21985, Gm21992, Gm26920, Gm26938, Gm26965, Gm27021, Gm28036, Gm28042, Gm28043, Gm28044, Gm28047, Gm28051, Gm28557, Gm28778, Gm29133, Gm2a, Gm3336, Gm37240, Gm37988, Gm42791,
Gm42878, Gm43552, Gm43720, Gm43738, Gm49342, Gm5113, Gm527, Gm5447, Gm5617, Gm57858, Gm7008, Gm9776, Gm9903, Gm9949, Gm9958, Gm9978, Gmcl1, Gmeb1, Gmeb2, Gmfb, Gmnn, Gmpr2, Gmps, Gnai2, Gnai3,
Gnb1, Gnb1l, Gnb2, Gne, Gng12, Gng2, Gng5, Gnl2, Gnl3, Gnpat, Gnpda1, Gnpda2, Gnpnat1, Gnptg, Golga1, Golga2, Golga4, Golga5, Golga7, Golgb1, Golm1, Golph3, Golph3l, Golt1b, Gon7,
Gorasp1, Gorasp2, Gosr1, Gosr2, Got1, Gpaa1, Gpalpp1, Gpank1, Gpat3, Gpatch1, Gpatch11, Gpatch2l, Gpatch3, Gpatch4, Gpatch8, Gpbp1, Gpbp1l1, Gpc2, Gpcpd1, Gpd2, Gphr, Gpkow, Gpld1, Gpn1, Gpn2,
Gpn3, Gpr108, Gpr132, Gpr137, Gpr146, Gpr155, Gpr157, Gpr158, Gpr19, Gpr35, Gpr68, Gpr85, Gprin1, Gps2, Gpsm1, Gpt2, Gpx1, Gpx4, Gramd4, Grb2, Grhpr, Grid2, Grin1, Grina, Grk4,
Grpel2, Grwd1, Gsc, Gsc2, Gscdt, Gsdme, Gspt1, Gsr, Gss, Gsta4, Gstcd, Gstk1, Gstm4, Gsto2, Gstp1, Gsx1, Gtf2a1, Gtf2a1l, Gtf2a2, Gtf2b, Gtf2e2, Gtf2f1, Gtf2f2, Gtf2h1, Gtf2h2,
Gtf2h3, Gtf2h4, Gtf2h5, Gtf2i, Gtf2ird2, Gtf3a, Gtf3c1, Gtf3c3, Gtf3c5, Gtf3c6, Gtpbp1, Gtpbp10, Gtpbp4, Gtpbp6, Gtpbp8, Gtse1, Gucd1, Gucy1a2, Guf1, Guk1, Gxylt1, Gys1, H13, H1f2, H1f3,
H1f4, H2-K1, H2-M5, H2-Oa, H2-Q4, H2-T23, H2-T24, H2ac11, H2ac13, H2ac18, H2ac20, H2ac22, H2ac23, H2ac25, H2ac4, H2ac6, H2ac7, H2ac8, H2ax, H2az1, H2bc14, H2bc18, H2bc21, H2bc22, H2bc3,
H2bc9, H3-3a, H3c1, H3c2, H4c1, H6pd, Hacd2, Hadha, Hadhb, Hagh, Haghl, Hal, Hand2, Hapln1, Hars1, Hars2, Haspin, Haus1, Haus3, Haus5, Haus6, Haus7, Hbp1, Hbs1l, Hcar2,
Hccs, Hdac1, Hdac10, Hdac5, Hdac7, Hddc3, Hdgf, Hdhd2, Hdlbp, Heatr3, Heatr5a, Heatr5b, Heatr6, Hebp1, Hectd3, Hectd4, Hecw2, Hells, Helq, Hemk1, Hemk2, Hepacam2, Herc2, Herc3, Herc4,
Herc6, Herpud1, Hexa, Hexb, Hexd, Hexim1, Hgf, Hgs, Hgsnat, Hhatl, Hhex, Hibadh, Hic2, Hif1an, Hikeshi, Hilpda, Hinfp, Hint1, Hint2, Hint3, Hipk1, Hipk3, Hirip3, Hist1h2ap, Hivep3,
Hjurp, Hk2, Hlcs, Hltf, Hlx, Hmbox1, Hmg20b, Hmgb1, Hmgcr, Hmgn1, Hmgn2, Hmgn5, Hmgxb3, Hmgxb4, Hmox1, Hmox2, Hmx1, Hmx2, Hnf1b, Hnrnpa1, Hnrnpa3, Hnrnpd, Hnrnpdl, Hnrnpf, Hnrnph1,
Hnrnph3, Hnrnpll, Hnrnpm, Hnrnpu, Hnrnpul2, Homer1, Homer3, Homez, Hook2, Hook3, Hoxa10, Hoxa5, Hoxa7, Hoxa9, Hoxb3, Hoxb6, Hoxb7, Hoxb8, Hoxc11, Hoxc12, Hoxc4, Hoxc5, Hoxc6, Hoxc9, Hoxd10,
Hoxd13, Hoxd3, Hoxd4, Hoxd8, Hoxd9, Hp, Hp1bp3, Hpca, Hpf1, Hprt1, Hps1, Hps3, Hps4, Hps5, Hps6, Hras, Hrh1, Hrh3, Hrob, Hs1bp3, Hs2st1, Hs3st2, Hscb, Hsd11b1, Hsd11b2,
Hsd17b11, Hsd17b4, Hsd17b7, Hsdl1, Hsdl2, Hsf1, Hsf2, Hsf4, Hsh2d, Hsp90aa1, Hsp90ab1, Hspa13, Hspa14, Hspa1b, Hspa5, Hspa9, Hspb9, Hspbap1, Hspbp1, Htatsf1, Htr1a, Htra2, Htra4, Hyal1, Hyal3,
Hycc1, Hycc2, Hyls1, Hyou1, Hypk, Iars1, Iba57, Ibtk, Ice2, Icmt, Id1, Idh1, Idh3b, Idh3g, Idi1, Idnk, Idua, Ier3, Ier3ip1, Ifna7, Ifnab, Ifnar1, Ifrd1, Ift122, Ift140,
Ift172, Ift20, Ift22, Ift25, Ift46, Ift52, Ift54, Ift56, Ift57, Ift88, Igf1r, Igf2bp1, Ighmbp2, Igsf6, Igsf9, Igsf9b, Igtp, Ik, Ikbip, Ikbkb, Ikbke, Ikbkg, Ikzf3, Ikzf5, Il11ra1,
Il12b, Il15ra, Il16, Il1r2, Il1rap, Il1rn, Il4i1, Il5ra, Il6ra, Ilf2, Ilk, Ilrun, Immp2l, Immt, Imp4, Impact, Impdh1, Impdh2, Inca1, Incenp, Ing1, Ing2, Ing4, Ing5, Ino80c,
Ino80d, Ino80e, Inpp1, Inpp4b, Inpp5a, Inpp5b, Inpp5e, Inpp5j, Inpp5k, Insr, Ints1, Ints10, Ints12, Ints14, Ints2, Ints3, Ints4, Ints5, Ints6, Ints7, Ints8, Ints9, Invs, Ip6k1, Ip6k2,
Ipmk, Ipo11, Ipo13, Ipo8, Ipo9, Ipp, Iqcb1, Iqcc, Iqce, Iqcg, Iqch, Iqck, Iqgap1, Iqgap2, Iqgap3, Iqsec1, Irak1, Irak1bp1, Irak2, Irak3, Irak4, Ireb2, Irf2bp1, Irf2bp2, Irf2bpl,
Irf9, Irgm2, Irgq, Irs2, Irx1, Isca1, Iscu, Isl1, Isl2, Islr2, Isoc2a, Ist1, Isy1, Isyna1, Itch, Itfg1, Itga2b, Itga4, Itgal, Itgav, Itgb1bp1, Itgb3bp, Itgb4, Itgb5, Itgb8,
Itpa, Itpr1, Ivns1abp, Iws1, Izumo4, Jagn1, Jak1, Jdp2, Jkamp, Jmjd1c, Jmjd4, Jmjd6, Jmjd7, Josd1, Jph4, Jpt1, Jpt2, Jtb, Kansl1, Kansl2, Kansl3, Kat2a, Kat5, Kat6a, Kat8,
Katna1, Katnbl1, Katnip, Kbtbd12, Kbtbd3, Kbtbd4, Kbtbd6, Kbtbd7, Kcnab2, Kcnb1, Kcne3, Kcnh3, Kcnh6, Kcnip3, Kcnj2, Kcnj8, Kcnk12, Kcnk15, Kcnq3, Kcns2, Kctd1, Kctd10, Kctd12, Kctd13, Kctd2,
Kctd20, Kctd21, Kctd5, Kctd8, Kdelr2, Kdm1a, Kdm1b, Kdm2b, Kdm3a, Kdm3b, Kdm4a, Kdm4c, Kdm4d, Kdm5a, Kdm5c, Kdm6a, Kdsr, Khdc4, Khdrbs1, Khdrbs2, Kiaa0100, Kiaa0895, Kidins220, Kif11, Kif14,
Kif16b, Kif18a, Kif18b, Kif1b, Kif1c, Kif23, Kif2c, Kif3a, Kif3b, Kif5b, Kif9, Kifap3, Kifbp, Kifc1, Kifc5b, Kin, Kit, Klc2, Klc3, Klf11, Klf13, Klf14, Klf2, Klf5, Klhdc10,
Klhdc2, Klhdc4, Klhdc8b, Klhl10, Klhl11, Klhl12, Klhl14, Klhl18, Klhl20, Klhl22, Klhl25, Klhl28, Klhl33, Klhl36, Klhl42, Klhl9, Kmt2a, Kmt5c, Knl1, Knop1, Knstrn, Kpna1, Kpna3, Kpna6, Kpnb1,
Kptn, Krcc1, Kri1, Krr1, Krt86, Krtcap2, Ksr1, Kxd1, Kyat1, Kyat3, L3hypdh, L3mbtl2, L3mbtl3, Lacc1, Lactb2, Lair1, Lama1, Lamc1, Lamp1, Lamtor1, Lamtor3, Lamtor4, Lamtor5, Lancl2, Lap3,
Laptm4a, Laptm4b, Laptm5, Large1, Larp1b, Larp7, Lars1, Lars2, Las1l, Lats2, Lbh, Lbr, Lbx1, Lca5, Lca5l, Lclat1, Lcmt2, Lcn2, Lcor, Lcp1, Ldah, Ldlr, Ldlrad3, Lekr1, Lemd3,
Leng8, Letm1, Letmd1, Lgals1, Lgals3bp, Lgals8, Lgalsl, Lgi1, Lgmn, Lhfpl2, Lhfpl5, Lhx1, Lhx2, Lhx3, Lhx4, Lhx6, Lhx8, Lias, Liat1, Lig4, Lima1, Limch1, Limd2, Limk1, Limk2,
Lims1, Lin37, Lin52, Lin54, Lin7b, Lingo4, Lipa, Lipg, Litaf, Llgl1, Lmbr1, Lmbr1l, Lmbrd1, Lmbrd2, Lmf1, Lmna, Lmo2, Lmtk2, Lnpep, Lnpk, Lonp1, Lonrf2, Lpcat1, Lpgat1, Lpin3,
Lrch3, Lrfn4, Lrmda, Lrp11, Lrp6, Lrpap1, Lrr1, Lrrc14, Lrrc24, Lrrc27, Lrrc28, Lrrc40, Lrrc41, Lrrc42, Lrrc45, Lrrc46, Lrrc47, Lrrc51, Lrrc56, Lrrc59, Lrrc61, Lrrc71, Lrrc73, Lrrc75a, Lrrc8a,
Lrrc8b, Lrrc8c, Lrrcc1, Lrrfip1, Lrriq3, Lrrk1, Lrrk2, Lrsam1, Lsm1, Lsm10, Lsm11, Lsm12, Lsm14a, Lsm14b, Lsm2, Lsm4, Lsm5, Lsm7, Lsr, Lss, Lst1, Ltb, Ltbp2, Ltc4s, Ltf,
Ltn1, Ltv1, Luc7l, Lxn, Ly75, Lyar, Lyn, Lypla1, Lyrm2, Lyrm7, Lyrm9, Lyset, Lysmd1, Lysmd3, Lyzl6, Lzic, Lztfl1, Lzts3, M6pr, Maco1, Macrod2, Mad1l1, Mad2l1, Mad2l1bp, Mad2l2,
Madd, Maff, Mafg, Mafk, Maged1, Magi3, Magoh, Magohb, Maip1, Majin, Mak, Mak16, Malsu1, Malt1, Maml3, Mamstr, Man1a, Man1b1, Man2c1, Manbal, Manf, Map1lc3a, Map1lc3b, Map2k1, Map2k3,
Map2k4, Map2k5, Map2k7, Map3k10, Map3k11, Map3k2, Map3k20, Map3k4, Map3k8, Map4k1, Map4k2, Map7, Map7d1, Map7d2, Mapda, Mapk11, Mapk1ip1l, Mapk6, Mapk7, Mapk8, Mapk8ip2, Mapk8ip3, Mapk9, Mapkap1, Mapkapk2,
Mapkapk5, Mapkbp1, Mapt, Marchf1, Marchf2, Marchf3, Marchf4, Marchf7, Marchf8, Marf1, Mars2, Mast2, Mastl, Mat2b, Matcap1, Matr3, Mau2, Mavs, Max, Mbd2, Mbd3, Mbd4, Mbd5, Mbd6, Mbip,
Mbnl1, Mbtps1, Mbtps2, Mc5r, Mcat, Mccc2, Mcee, Mcemp1, Mcf2l, Mcl1, Mcm10, Mcm2, Mcm3, Mcm3ap, Mcm7, Mcm8, Mcoln1, Mcph1, Mcrip1, Mcrs1, Mctp1, Mcub, Mdc1, Mdfic2, Mdh1b,
Mdh2, Mdm2, Mdm4, Mdn1, Meaf6, Mecom, Med13, Med14, Med16, Med17, Med18, Med19, Med20, Med21, Med22, Med27, Med28, Med29, Med30, Med31, Med4, Med6, Med7, Med8, Med9,
Mef2a, Mef2c, Megf8, Meiosin, Meis1, Meis3, Melk, Men1, Mepce, Met, Metap1, Metap1d, Metap2, Mettl13, Mettl14, Mettl15, Mettl16, Mettl17, Mettl18, Mettl22, Mettl23, Mettl25, Mettl28, Mettl3, Mettl4,
Mettl5, Mettl6, Mettl8, Mettl9, Mex3a, Mex3c, Mfap1a, Mfap1b, Mfap3, Mfap3l, Mff, Mfhas1, Mfn1, Mfn2, Mfng, Mfsd1, Mfsd11, Mfsd8, Mga, Mgam, Mgat3, Mgat5b, Mgme1, Mgmt, Mgst1,
Mia2, Mib1, Mib2, Mical2, Micall2, Micu1, Micu2, Mideas, Mief1, Mief2, Mien1, Mier3, Mif, Miip, Milr1, Mims1, Mindy2, Mink1, Mipep, Mipol1, Mis18a, Misfa, Misp3, Mitd1, Mkks,
Mknk1, Mknk2, Mkrn2, Mks1, Mlec, Mlf2, Mlh1, Mlh3, Mlkl, Mllt1, Mllt10, Mllt11, Mlst8, Mlx, Mlycd, Mmaa, Mmab, Mmadhc, Mmd, Mme, Mmgt1, Mmgt2, Mmp19, Mmp25, Mmp8,
Mms19, Mms22l, Mmut, Mnat1, Mnt, Mnx1, Moap1, Mob1a, Mob2, Mob3a, Mocos, Mocs2, Mocs3, Mogs, Mok, Mon1a, Mon1b, Mon2, Morc2a, Morc3, Morf4l1, Morf4l2, Morn1, Morn2, Morn5,
Mospd3, Mov10l1, Mpdu1, Mphosph10, Mphosph6, Mphosph9, Mplkip, Mpnd, Mpp7, Mppe1, Mprip, Mpst, Mpv17, Mpz, Mpzl1, Mre11a, Mreg, Mrfap1, Mrgbp, Mri1, Mrm1, Mrm2, Mrm3, Mrnip, Mroh1,
Mrpl1, Mrpl10, Mrpl11, Mrpl12, Mrpl13, Mrpl14, Mrpl15, Mrpl16, Mrpl17, Mrpl18, Mrpl20, Mrpl21, Mrpl22, Mrpl23, Mrpl24, Mrpl27, Mrpl3, Mrpl30, Mrpl32, Mrpl33, Mrpl34, Mrpl35, Mrpl39, Mrpl4, Mrpl41,
Mrpl42, Mrpl43, Mrpl44, Mrpl45, Mrpl48, Mrpl49, Mrpl50, Mrpl52, Mrpl53, Mrpl55, Mrpl57, Mrpl58, Mrpl9, Mrps12, Mrps15, Mrps16, Mrps17, Mrps18a, Mrps18b, Mrps18c, Mrps2, Mrps21, Mrps22, Mrps23, Mrps24,
Mrps26, Mrps27, Mrps28, Mrps30, Mrps31, Mrps33, Mrps35, Mrps5, Mrps7, Mrps9, Mrrf, Mrs2, Mrtfa, Ms4a3, Ms4a6b, Msantd2, Msgn1, Msh2, Msh3, Msh5, Msh6, Msl1, Msl2, Msmo1, Msrb3

Transcription factor: Cbx8 (chromobox 8)
